Organism: Homo sapiens
Source: miEAA, NPInter mature

microRNAs (6):
- hsa-miR-21-3p
- hsa-miR-4644
- hsa-miR-4306
- hsa-miR-590-3p
- hsa-miR-106a-3p
- hsa-miR-185-3p

microRNA set: RP3-475N16.1
